Regulator (lncRNA or gene): NNT-AS1 (NNT antisense RNA 1)
Species: Homo sapiens
Database: LncTarD

Positively regulated targets (12):
- BCL9 (BCL9 transcription coactivator): Cholangiocarcinoma, ceRNA(miR-485), cell proliferation(+);cell migration(+);cell invasion(+);cell growth(-); PMID 31616187
- CDK6 (cyclin dependent kinase 6): Hepatocellular carcinoma, ceRNA(miR-363), cancer progression(+);cell metastasis(+); PMID 29179477
- CTNNB1 (catenin beta 1): Osteosarcoma, cell proliferation(+);cell survival(+);cell motility(+); PMID 30489194
- Cyclin D1: Osteosarcoma, cell proliferation(+);cell survival(+);cell motility(+); PMID 30489194
- E2F2 (E2F transcription factor 2): Lung cancer, ceRNA(miR-3666), cancer progression(+); PMID 31957837
- IGF1R (insulin like growth factor 1 receptor): Osteosarcoma, cell proliferation(+);cell survival(+);cell motility(+); PMID 30489194
- MMP13 (matrix metallopeptidase 13): Osteosarcoma, cell proliferation(+);cell survival(+);cell motility(+); PMID 30489194
- MYC (MYC proto-oncogene, bHLH transcription factor): Osteosarcoma, cell proliferation(+);cell survival(+);cell motility(+); PMID 30489194
- PODXL (podocalyxin like): Urinary bladder cancer, ceRNA(miR-1301-3p), cell growth(+);WNT signaling pathway(+); PMID 31782983
- PRMT1 (protein arginine methyltransferase 1): Malignant glioma, ceRNA(miR-494-3p), cell proliferation(-);cell metastasis(-); PMID 32420808
- RUNX2 (RUNX family transcription factor 2): Osteosarcoma, cell proliferation(+);cell survival(+);cell motility(+); PMID 30489194
- SMAD4 (SMAD family member 4): Kidney disease, ceRNA(miR-214-5p), cell proliferation(+);inflammatory response(+); PMID 34742256

Negatively regulated targets (4):
- miR-129-5p: Lung adenocarcinoma, sponge, cell proliferation(+);cell invasion(+); PMID 29857296
- MIR363 (microRNA 363): Gastric cancer, sponge, cell cycle(+);cell invasion(+);cell proliferation(+); Gastric cancer, sponge, cell growth(+);cell cycle(+);cell invasion(+);cell proliferation(+); PMID 30324628
- MIR320A (microRNA 320a): Osteosarcoma, sponge, cell proliferation(+);cell survival(+);cell motility(+); PMID 30489194
- MIR203A (microRNA 203a): Cholangiocarcinoma, sponge, cell proliferation(+);PI3K/AKT signaling pathway(+);epithelial to mesenchymal transition(+);ERK1/2 signaling pathway(+); PMID 32019904
